Organism: Homo sapiens
Source: miEAA, GO Annotations indirect mature

microRNAs (2):
- hsa-miR-18b-5p
- hsa-miR-26b-5p

microRNA set: dolichyl-phosphate beta-D-mannosyltransferase activity (GO:0004582)
